GO term: asparagine transport
Species: Homo sapiens
Database: Gene Ontology annotations
Description: The directed movement of asparagine, alpha-aminosuccinamic acid, into, out of or within a cell, or between cells, by means of some agent such as a transporter or pore.
Identifier: GO:0006867
Parent terms: is a neutral amino acid transport; is a carboxylic acid transport; is a nitrogen compound transport
Child terms with annotated genes: L-asparagine import across plasma membrane (1)
Aspect: biological process
Evidence codes: IBA biological aspect of ancestor; IDA direct assay; IEA electronic annotation

Genes annotated directly (3):
- SLC38A3 (solute carrier family 38 member 3): involved in, IDA PMID:10823827; IBA; IEA
- SLC38A7 (solute carrier family 38 member 7): involved in, IDA PMID:28416685
- SLC38A9 (solute carrier family 38 member 9): involved in, IDA PMID:25561175

Genes annotated directly: involved in, IEA (5):
- SLC38A1 (solute carrier family 38 member 1)
- SLC38A2 (solute carrier family 38 member 2)
- SLC38A4 (solute carrier family 38 member 4)
- SLC38A5 (solute carrier family 38 member 5)
- SLC6A15 (solute carrier family 6 member 15)
